Short Long Bones with Advanced Carpal Bone Age
Homo sapiens, PanelApp Australia gene panels (green: diagnostic grade; amber: borderline; red: low evidence)

Parent terms: is a Skeletal disorders

Genes on the panel (9):
- B3GAT3 (beta-1,3-glucuronyltransferase 3): green, (unknown)
- CANT1 (calcium activated nucleotidase 1): green, (unknown)
- CHST3 (carbohydrate sulfotransferase 3): green, (unknown)
- COL2A1 (collagen type II alpha 1 chain): green, (unknown)
- FLNA (filamin A): green, (unknown)
- FLNB (filamin B): green, (unknown)
- PRG4 (proteoglycan 4): green, (unknown)
- SLC26A2 (solute carrier family 26 member 2): green, (unknown)
- XYLT1 (xylosyltransferase 1): green, (unknown)
